positive regulation of spontaneous neurotransmitter secretion
Mus musculus, Gene Ontology annotations

Any process that activates or increases the frequency, rate or extent of spontaneous neurotransmitter secretion.

Identifier: GO:1904050
Synonyms: positive regulation of stimulus-independent neurotransmitter secretion; up regulation of spontaneous neurotransmitter secretion; up regulation of stimulus-independent neurotransmitter secretion; up-regulation of spontaneous neurotransmitter secretion; up-regulation of stimulus-independent neurotransmitter secretion; upregulation of spontaneous neurotransmitter secretion
Parent terms: is a positive regulation of neurotransmitter secretion; is a regulation of spontaneous neurotransmitter secretion
Regulates: positively regulates spontaneous neurotransmitter secretion
Aspect: biological process
Evidence codes: IMP mutant phenotype

Genes annotated directly (1):
- Stx1b (syntaxin 1B): involved in, IMP (occurs in glutamatergic synapse; occurs in excitatory synapse) PMID:24587181; IMP (occurs in GABA-ergic synapse; occurs in inhibitory synapse) PMID:24587181
